pathway-restricted smad protein phosphorylation
Homo sapiens, Harmonizome dataset GO Biological Process Annotations

The process of introducing a phosphate group on to a pathway restricted SMAD protein. A pathway restricted SMAD protein is an effector protein that acts directly downstream of the transforming growth factor family receptor. (Gene Ontology, GO_0060389)

Link: http://amigo.geneontology.org/amigo/term/GO:0060389
Set type: biological process
Association: gene-biological process associations from curated gene annotations
Measurement: association by literature curation

Genes (13):
- ACVR1 (activin A receptor type 1)
- BMP10 (bone morphogenetic protein 10)
- BMP2 (bone morphogenetic protein 2)
- GDF2 (growth differentiation factor 2)
- GDF6 (growth differentiation factor 6)
- GDF7 (growth differentiation factor 7)
- SMAD7 (SMAD family member 7)
- TGFB1 (transforming growth factor beta 1)
- TGFB2 (transforming growth factor beta 2)
- TGFBR1 (transforming growth factor beta receptor 1)
- TGFBR2 (transforming growth factor beta receptor 2)
- TGFBR3 (transforming growth factor beta receptor 3)
- USP15 (ubiquitin specific peptidase 15)
